Relations of Homo sapiens PGM2 in MSigDB transcription factor motif sets, through Pathway Commons

PGM2 has its expression controlled by FOXJ1; FOXO4.